monooxygenase activity
Schizosaccharomyces pombe, Gene Ontology annotations

Catalysis of the incorporation of one atom of molecular oxygen (O2) into the substrate and the reduction of the other atom of O2 to water.

Identifier: GO:0004497
Parent terms: is a oxidoreductase activity
Child terms with annotated genes: 3-demethoxyubiquinol 3-hydroxylase activity (1); oxidoreductase activity, acting on paired donors, with incorporation or reduction of molecular oxygen, NAD(P)H as one donor, and incorporation of one atom of oxygen (2); oxidoreductase activity, acting on paired donors, with incorporation or reduction of molecular oxygen, reduced flavin or flavoprotein as one donor, and incorporation of one atom of oxygen (3); oxidoreductase activity, acting on paired donors, with incorporation or reduction of molecular oxygen, reduced iron-sulfur protein as one donor, and incorporation of one atom of oxygen (1); oxidoreductase activity, acting on paired donors, with incorporation or reduction of molecular oxygen, another compound as one donor, and incorporation of one atom of oxygen (3); deoxyhypusine monooxygenase activity (1); ornithine N5-monooxygenase activity (1)
Aspect: molecular function
Evidence codes: IBA biological aspect of ancestor; IEA electronic annotation

Genes annotated directly (4):
- fmo1 (flavin dependent monooxygenase): enables, IBA
- erg5 (C-22 sterol desaturase Erg5): enables, IEA
- erg11 (sterol 14-demethylase): enables, IEA
- coq7 (ubiquinone biosynthesis protein Coq7): enables, IEA

Further genes annotated to more specific terms (7):
- mmd1 (deoxyhypusine hydroxylase)
- erg1 (squalene monooxygenase Erg1)
- sib2 (ornithine N5 monooxygenase)
- erg25 (C-4 methylsterol oxidase)
- coq6 (monooxygenase Coq6)
- scs7 (sphingolipid alpha-hydroxylase)
- sur2 (sphingosine hydroxylase/sphingolipid delta-4 desaturase Sur2)
